fra iModulon
Salmonella enterica Typhimurium LT2, iModulonDB, dataset core

Category: Uncharacterized
Method: independent component analysis of an RNA expression compendium
Expression variance explained: 0.31%

Member genes:
- STM3598: putative L-asparaginase [Amino acid transport and metabolism]
- STM3599: putative inner membrane protein [Intracellular trafficking, secretion, and vesicular transport]
- STM3600: putative sugar kinases [Carbohydrate transport and metabolism]
- STM3601: putative phosphosugar isomerase [Cell wall/membrane/envelope biogenesis]
